Organism: Homo sapiens
Source: Harmonizome dataset TargetScan Predicted Conserved microRNA Targets
Set type: microRNA
Association: target gene-microRNA associations predicted using conserved miRNA seed sequences
Measurement: association by computational motif search

Genes (113):
- PTPRD (protein tyrosine phosphatase receptor type D)
- GNS (glucosamine (N-acetyl)-6-sulfatase)
- ISL2 (ISL LIM homeobox 2)
- DCAF12 (DDB1 and CUL4 associated factor 12)
- LEF1 (lymphoid enhancer binding factor 1)
- FAM114A2 (family with sequence similarity 114 member A2)
- MSMO1 (methylsterol monooxygenase 1)
- SEPTIN11 (septin 11)
- OCRL (OCRL inositol polyphosphate-5-phosphatase)
- NDP (norrin cystine knot growth factor NDP)
- UBE2W (ubiquitin conjugating enzyme E2 W)
- CREBZF (CREB/ATF bZIP transcription factor)
- WASF3 (WASP family member 3)
- TIMM8A (translocase of inner mitochondrial membrane 8A)
- BET1 (Bet1 golgi vesicular membrane trafficking protein)
- TFR2 (transferrin receptor 2)
- NFKBIZ (NFKB inhibitor zeta)
- VASH2 (vasohibin 2)
- KMT5A (lysine methyltransferase 5A)
- CALM3 (calmodulin 3)
- TNPO1 (transportin 1)
- ZC3H12D (zinc finger CCCH-type containing 12D)
- GOLPH3 (golgi phosphoprotein 3)
- SECISBP2L (SECIS binding protein 2 like)
- RSBN1 (round spermatid basic protein 1)
- AGPAT4 (1-acylglycerol-3-phosphate O-acyltransferase 4)
- PHC3 (polyhomeotic homolog 3)
- PLS1 (plastin 1)
- SLC16A14 (solute carrier family 16 member 14)
- ATP11B (ATPase phospholipid transporting 11B (putative))
- FAM177A1 (family with sequence similarity 177 member A1)
- GLUL (glutamate-ammonia ligase)
- MEIS1 (Meis homeobox 1)
- UBXN4 (UBX domain protein 4)
- ELF2 (E74 like ETS transcription factor 2)
- TBX15 (T-box transcription factor 15)
- PISD (phosphatidylserine decarboxylase)
- TUSC3 (tumor suppressor candidate 3)
- ERLIN1 (ER lipid raft associated 1)
- ZNF541 (zinc finger protein 541)
- PALM2AKAP2 (PALM2 and AKAP2 fusion)
- TFAP2A (transcription factor AP-2 alpha)
- LLGL2 (LLGL scribble cell polarity complex component 2)
- ADAMTS6 (ADAM metallopeptidase with thrombospondin type 1 motif 6)
- SMOC1 (SPARC related modular calcium binding 1)
- SLA (Src like adaptor)
- UHMK1 (U2AF homology motif kinase 1)
- CRKL (CRK like proto-oncogene, adaptor protein)
- PKNOX2 (PBX/knotted 1 homeobox 2)
- AGPS (alkylglycerone phosphate synthase)
- NRF1 (nuclear respiratory factor 1)
- CTIF (cap binding complex dependent translation initiation factor)
- ATXN10 (ataxin 10)
- MIPOL1 (mirror-image polydactyly 1)
- SCRN1 (secernin 1)
- CORO2A (coronin 2A)
- STAR (steroidogenic acute regulatory protein)
- ILF3 (interleukin enhancer binding factor 3)
- ITSN1 (intersectin 1)
- CNBP (CCHC-type zinc finger nucleic acid binding protein)
- ORMDL3 (ORMDL sphingolipid biosynthesis regulator 3)
- CIROZ (ciliated left-right organizer protein containing ZP-N domains)
- B4GALT1 (beta-1,4-galactosyltransferase 1)
- TNPO2 (transportin 2)
- EXO5 (exonuclease 5)
- THRB (thyroid hormone receptor beta)
- PHLDA1 (pleckstrin homology like domain family A member 1)
- SORBS1 (sorbin and SH3 domain containing 1)
- SMYD4 (SET and MYND domain containing 4)
- KDM6B (lysine demethylase 6B)
- PLCXD3 (phosphatidylinositol specific phospholipase C X domain containing 3)
- SEC14L5 (SEC14 like lipid binding 5)
- INO80D (INO80 complex subunit D)
- CECR2 (CECR2 histone acetyl-lysine reader)
- TMEM170B (transmembrane protein 170B)
- PAX8 (paired box 8)
- FOXJ3 (forkhead box J3)
- HS2ST1 (heparan sulfate 2-O-sulfotransferase 1)
- NFASC (neurofascin)
- SCAF1 (SR-related CTD associated factor 1)
- FOXP2 (forkhead box P2)
- PDE7A (phosphodiesterase 7A)
- TLK2 (tousled like kinase 2)
- TMEM178B (transmembrane protein 178B)
- NRK (Nik related kinase)
- FOXK1 (forkhead box K1)
- FRS2 (fibroblast growth factor receptor substrate 2)
- BMF (Bcl2 modifying factor)
- TMCC3 (transmembrane and coiled-coil domain family 3)
- NXPH3 (neurexophilin 3)
- KPNA6 (karyopherin subunit alpha 6)
- RBFOX2 (RNA binding fox-1 homolog 2)
- CAPN6 (calpain 6)
- PPP1CB (protein phosphatase 1 catalytic subunit beta)
- BACE1 (beta-secretase 1)
- MMP2 (matrix metallopeptidase 2)
- ENAH (ENAH actin regulator)
- ANTXR2 (ANTXR cell adhesion molecule 2)
- BTRC (beta-transducin repeat containing E3 ubiquitin protein ligase)
- CNOT6L (CCR4-NOT transcription complex subunit 6 like)
- VANGL1 (VANGL planar cell polarity protein 1)
- PLXNA1 (plexin A1)
- PADI1 (peptidyl arginine deiminase 1)
- ZNF641 (zinc finger protein 641)
- NUFIP2 (nuclear FMR1 interacting protein 2)
- ZIC4 (Zic family zinc finger 4)
- PDE7B (phosphodiesterase 7B)
- XRN1 (5'-3' exoribonuclease 1)
- EIF4EBP2 (eukaryotic translation initiation factor 4E binding protein 2)
- ZFP3 (ZFP3 zinc finger protein)
- GPR55 (G protein-coupled receptor 55)
- PAPPA (pappalysin 1)
- NFAT5 (nuclear factor of activated T cells 5)

Gene list: hsa-miR-4301
Link: http://www.targetscan.org/cgi-bin/targetscan/vert_70/targetscan.cgi?mirg=hsa-miR-4301
